otic vesicle morphogenesis
Rattus norvegicus, Gene Ontology annotations

The process in which the anatomical structures of the otic vesicle are generated and organized. The otic vesicle is a transient embryonic structure formed during development of the vertebrate inner ear.

Identifier: GO:0071600
Parent terms: is a inner ear morphogenesis; is a embryonic organ morphogenesis; is a epithelial tube morphogenesis; part of otic vesicle development
Child terms with annotated genes: otic vesicle formation (7)
Aspect: biological process
Evidence codes: ISO sequence orthology

Genes annotated directly (2):
- Eya1 (EYA transcriptional coactivator and phosphatase 1): acts upstream of or within, ISO
- Tbx1 (T-box transcription factor 1): acts upstream of or within, ISO

Further genes annotated to more specific terms (7):
Sox9, Tcap, Fgfr2, Fgf3, Fgf10, Fgf8, Hesx1
